Disease: diffuse idiopathic skeletal hyperostosis
Species: Rattus norvegicus
Database: Alliance of Genome Resources disease annotations
Description: A calcinosis that is the calcification or a bony hardening of ligaments in areas where they attach to your spine.
Identifier: DOID:6652
Synonyms: ankylosing vertebral hyperostosis with tylosis; DISH; disseminated idiopathic skeletal hyperostosis; Forestier's Disease; Forestier disease; Forestier Rotes disease
Parent terms: is a calcinosis; is a hyperostosis; is a Spinal Osteophytosis
Evidence codes: IEA electronic annotation

Associated genes (1):
- Slc29a1 (solute carrier family 29 member 1): implicated via orthology, IEA based on Slc29a1 (Mmu)
